oxidoreductase activity, acting on phosphorus or arsenic in donors
Escherichia coli K-12, Gene Ontology annotations

Catalysis of an oxidation-reduction (redox) reaction in which a phosphorus- or arsenic-containing group acts as a hydrogen or electron donor and reduces a hydrogen or electron acceptor.

Identifier: GO:0030613
Parent terms: is a oxidoreductase activity
Child terms with annotated genes: arsenate reductase activity (1); oxidoreductase activity, acting on phosphorus or arsenic in donors, disulfide as acceptor (2)
Aspect: molecular function
Evidence codes: IDA direct assay

Genes annotated directly (1):
- phoA (alkaline phosphatase): enables, IDA PMID:15148399

Further genes annotated to more specific terms (3):
arsC, gstB, yfgD
